# MLL3/4 complex (GO:0044666)

Organism: Caenorhabditis elegans
Source: WormEnrichr library Coexpression Predicted GO Cellular Component 2018
Set type: genes predicted for the term from their co-expression with genes already linked to it

Genes (94):
adr-1, afd-1, ama-1, ani-1, apr-1, asd-1, bet-1, cam-1, capg-1, cbp-1, cdc-25.2, cdl-1, ced-9, cnt-2, coh-1, cya-1, cyk-4, dcp-66, dpy-21, dpy-22, dpy-26, dpy-27, dpy-28, dsh-2, ebax-1,
efl-1, efn-4, egl-27, emb-5, F33H2.3, hcp-6, hda-1, hel-1, hlh-2, hmp-1, hrpr-1, htz-1, icp-1, isw-1, jmjd-2, lat-1, let-418, let-526, let-711, lex-1, lin-13, lin-15B, lin-35, mel-28, mep-1,
mes-4, noca-1, npp-10, nrde-3, panl-3, phf-10, pig-1, pole-1, pop-1, pqe-1, pqn-59, prp-8, sam-10, sax-3, scc-1, scc-3, sdc-1, set-26, sftb-1, smc-3, smc-4, snrp-200, spdl-1, spt-5, src-1,
ssl-1, sup-26, swan-1, swsn-2.2, sys-1, tam-1, tba-1, ten-1, tlf-1, tlk-1, top-2, unc-37, unc-40, unc-84, vab-1, wnk-1, xpo-1, Y67H2A.10, zen-4
